Gene list: GOBP_ALDITOL_CATABOLIC_PROCESS
Species: Mus musculus
Database: MSigDB 2026.2.Mm, GO biological process
Description: alditol catabolic process
Exact source: GO:0019405

Members (6):
Tkfc Gpd2 Gk5 Sord Gk Gk2
